chloride ion homeostasis (GO:0055064)
Danio rerio, FishEnrichr library GO Biological Process GeneRIF Predicted zscore

Set type: genes predicted for the term from their co-expression with genes already linked to it

Genes (58):
- gcm2 (GCM transcription factor 2)
- slc9a3.2 (solute carrier family 9 member A3, tandem duplicate 2)
- slc4a2a (solute carrier family 4 member 2a)
- quob (quattro b)
- fgf23 (fibroblast growth factor 23)
- mavs (mitochondrial antiviral signaling protein)
- maoa (monoamine oxidase a)
- pax1b (paired box 1b)
- ezra (ezrin a)
- il6st (interleukin 6 cytokine family signal transduce)
- tm4sf5 (transmembrane 4 L six family member 5)
- erbb3a (erb-b2 receptor tyrosine kinase 3a)
- foxi3a (forkhead box I3a)
- tm4sf4 (transmembrane 4 L six family member 4)
- foxq1b (forkhead box Q1b)
- myo1cb (myosin Ic, paralog b)
- cxcl12a (C-X-C motif chemokine ligand 12a)
- gata3 (GATA binding protein 3)
- jak2a (Janus kinase 2a)
- acvrl1 (activin A receptor like type 1)
- erbb2 (erb-b2 receptor tyrosine kinase 2)
- grhl1 (grainyhead like transcription factor 1)
- clcn2c (chloride voltage-gated channel 2c)
- hnf1ba (HNF1 homeobox Ba)
- stat3 (signal transducer and activator of transcription 3 (acute-phase response factor))
- satb2 (SATB homeobox 2)
- atp1a1a.5 (ATPase Na+/K+ transporting subunit alpha 1a, tandem duplicate 5)
- myh11a (myosin, heavy chain 11a, smooth muscle)
- mmp11a (matrix metallopeptidase 11a)
- macf1a (microtubule actin crosslinking factor 1a)
- pax9 (paired box 9)
- gadd45aa (growth arrest and DNA damage inducible alpha a)
- ren (renin)
- clcn2b (chloride voltage-gated channel 2b)
- foxq1a (forkhead box Q1a)
- slc12a10.2 (solute carrier family 12 member 10, tandem duplicate 2)
- slc5a12 (solute carrier family 5 member 12)
- atp1a1a.2 (ATPase Na+/K+ transporting subunit alpha 1a, tandem duplicate 2)
- ush1c (Usher syndrome 1C)
- erbb3b (erb-b2 receptor tyrosine kinase 3b)
- lgr4 (leucine rich repeat containing G protein-coupled receptor 4)
- ifi30a (IFI30 lysosomal thiol reductase a)
- klf9 (KLF transcription factor 9)
- slc12a3 (solute carrier family 12 member 3)
- ihha (Indian hedgehog signaling molecule a)
- lrp5 (low density lipoprotein receptor-related protein 5)
- cyp1a (cytochrome P450, family 1, subfamily A)
- abrab (actin binding Rho activating protein b)
- epas1b (endothelial PAS domain protein 1b)
- mpx (myeloid-specific peroxidase)
- cyp3a65 (cytochrome P450, family 3, subfamily A, polypeptide 65)
- hbaa1 (hemoglobin, alpha adult 1)
- wnt9b (wingless-type MMTV integration site family, member 9B)
- asah2 (N-acylsphingosine amidohydrolase 2)
- slc4a1b (solute carrier family 4 member 1b (Diego blood group))
- lrp2a (low density lipoprotein receptor-related protein 2a)
- thbs4b (thrombospondin 4b)
- pax8 (paired box 8)
